Organism: Gallus gallus
Source: Gene Ontology annotations
Aspect: molecular function
Further genes annotated only to more specific terms: 392
Evidence codes: IBA biological aspect of ancestor; IEA electronic annotation

Genes annotated directly (1):
- BCL2 (BCL2 apoptosis regulator): enables, IBA; IEA

Genes annotated directly: enables, IEA (24):
- TRPA1
- AQP12A (aquaporin 12A)
- BEST4 (bestrophin 4)
- CHRNG (cholinergic receptor nicotinic gamma subunit)
- AQP9 (aquaporin 9)
- AQP10 (aquaporin 10)
- AQP5 (aquaporin 5)
- P2RX7 (purinergic receptor P2X 7)
- LOC100857335 (aquaporin-4-like)
- AQP8 (aquaporin 8)
- ANO9 (anoctamin 9)
- AQP3 (aquaporin 3)
- BEST3 (bestrophin 3)
- PANX3 (pannexin 3)
- BEST1 (bestrophin 1)
- AQP2 (aquaporin 2)
- LOC101748084 (natterin-3-like)
- PANX2 (pannexin 2)
- MIP (major intrinsic protein of lens fiber)
- AQP7 (aquaporin 7)
- AQP1 (aquaporin 1)
- AQP4 (aquaporin 4)
- AQP11 (aquaporin 11)
- PANX1 (pannexin 1)

Genes annotated directly: enables, IBA (7):
A0A8V0ZC85 BAK1 BCL2L1 BCL2L10 BOK MCL1 MPV17

GO term: channel activity
Enables the energy-independent facilitated diffusion of a solute through a transmembrane aqueous pore or channel. Stereospecificity is not exhibited but this transport may be specific for a particular molecular species or class of molecules.
Identifier: GO:0015267
Synonyms: channel/pore class transporter activity; nonselective channel activity
Parent terms: is a passive transmembrane transporter activity
Child terms with annotated genes: monoatomic ion channel activity (371); ammonium channel activity (7); water channel activity (12); glycerol channel activity (4); methylammonium channel activity (1); wide pore channel activity (29); gated channel activity (262); narrow pore channel activity (17); hydrogen peroxide channel activity (2); bicarbonate channel activity (2)
